KCNE3
Homo sapiens, miEAA, miRTarBase mature

microRNAs (18):
- hsa-miR-6807-5p
- hsa-miR-3689d
- hsa-miR-92a-2-5p
- hsa-miR-6803-5p
- hsa-miR-6842-5p
- hsa-miR-455-3p
- hsa-miR-6851-5p
- hsa-miR-1247-3p
- hsa-miR-6799-5p
- hsa-miR-6752-5p
- hsa-miR-6751-5p
- hsa-miR-4447
- hsa-miR-6499-3p
- hsa-miR-4472
- hsa-miR-7110-5p
- hsa-miR-6835-5p
- hsa-miR-6516-5p
- hsa-miR-6134
